# HP_EYE_POKING

Organism: Homo sapiens
Source: MSigDB 2026.2.Hs, Human Phenotype Ontology

Eye poking. Repetitive pressing, poking, and/or rubbing in the eyes. [PMID:8157154]

Members (27):
- CRX (cone-rod homeobox)
- RDH12 (retinol dehydrogenase 12)
- LCA5 (lebercilin LCA5)
- TULP1 (TUB like protein 1)
- KCNJ13 (potassium inwardly rectifying channel subfamily J member 13)
- USP45 (ubiquitin specific peptidase 45)
- IMPDH1 (inosine monophosphate dehydrogenase 1)
- GDF6 (growth differentiation factor 6)
- CRB1 (crumbs cell polarity complex component 1)
- OTX2 (orthodenticle homeobox 2)
- NMNAT1 (nicotinamide nucleotide adenylyltransferase 1)
- LRAT (lecithin retinol acyltransferase)
- RD3 (RD3 regulator of GUCY2D)
- IFT140 (intraflagellar transport 140)
- TUBB4B (tubulin beta 4B class IVb)
- RPE65 (retinoid isomerohydrolase RPE65)
- CABP4 (calcium binding protein 4)
- ALMS1 (ALMS1 centrosome and basal body associated protein)
- IQCB1 (IQ motif containing B1)
- RPGRIP1 (RPGR interacting protein 1)
- AIPL1 (AIP like 1 HSP90 co-chaperone)
- PCYT1A (phosphate cytidylyltransferase 1A, choline)
- SPATA7 (spermatogenesis associated 7)
- GUCY2D (guanylate cyclase 2D, retinal)
- PRPH2 (peripherin 2)
- RNU4-2 (RNA, U4 small nuclear 2)
- CEP290 (centrosomal protein 290)

Exact source: HP:0001483
